# secretory granule organization

Organism: Homo sapiens
Source: Gene Ontology annotations
Aspect: biological process
Evidence codes: IEA electronic annotation

A process that is carried out at the cellular level which results in the assembly, arrangement of constituent parts, or disassembly of a secretory granule. A secretory granule is a small subcellular vesicle, surrounded by a membrane, that is formed from the Golgi apparatus and contains a highly concentrated protein destined for secretion.

Genes annotated directly (1):
- KCNE1 (potassium voltage-gated channel subfamily E regulatory subunit 1): involved in, IEA

Further genes annotated to more specific terms (63):
- ABCA1 (ATP binding cassette subfamily A member 1)
- ACRBP (acrosin binding protein)
- ACTL7A (actin like 7A)
- ACTL9 (actin like 9)
- AGFG1 (ArfGAP with FG repeats 1)
- AGFG2 (ArfGAP with FG repeats 2)
- AP1B1 (adaptor related protein complex 1 subunit beta 1)
- AP1G1 (adaptor related protein complex 1 subunit gamma 1)
- AP1M1 (adaptor related protein complex 1 subunit mu 1)
- AP1S1 (adaptor related protein complex 1 subunit sigma 1)
- AP1S2 (adaptor related protein complex 1 subunit sigma 2)
- AP1S3 (adaptor related protein complex 1 subunit sigma 3)
- AP3B1 (adaptor related protein complex 3 subunit beta 1)
- AP3D1 (adaptor related protein complex 3 subunit delta 1)
- AP3M1 (adaptor related protein complex 3 subunit mu 1)
- AP3S1 (adaptor related protein complex 3 subunit sigma 1)
- AP3S2 (adaptor related protein complex 3 subunit sigma 2)
- BAIAP3 (BAI1 associated protein 3)
- BLOC1S1 (biogenesis of lysosomal organelles complex 1 subunit 1)
- BLOC1S2 (biogenesis of lysosomal organelles complex 1 subunit 2)
- BLOC1S3 (biogenesis of lysosomal organelles complex 1 subunit 3)
- BLOC1S6 (biogenesis of lysosomal organelles complex 1 subunit 6)
- CCDC136 (coiled-coil domain containing 136)
- CCDC38 (coiled-coil domain containing 38)
- CFAP65 (cilia and flagella associated protein 65)
- CHN2 (chimerin 2)
- CYLC1 (cylicin 1)
- DTNBP1 (dystrobrevin binding protein 1)
- F2R (coagulation factor II thrombin receptor)
- F2RL3 (F2R like thrombin or trypsin receptor 3)
- GARIN1A (golgi associated RAB2 interactor 1A)
- GARIN1B (golgi associated RAB2 interactor 1B)
- HID1 (HID1 domain containing)
- HPS1 (HPS1 biogenesis of lysosomal organelles complex 3 subunit 1)
- HPS3 (HPS3 biogenesis of lysosomal organelles complex 2 subunit 1)
- HPS4 (HPS4 biogenesis of lysosomal organelles complex 3 subunit 2)
- HPS5 (HPS5 biogenesis of lysosomal organelles complex 2 subunit 2)
- HPS6 (HPS6 biogenesis of lysosomal organelles complex 2 subunit 3)
- IZUMO3 (IZUMO family member 3)
- KNL1 (kinetochore scaffold 1)
- LYST (lysosomal trafficking regulator)
- MYCBPAP (MYCBP associated protein)
- PAFAH1B1 (platelet activating factor acetylhydrolase 1b regulatory subunit 1)
- PDCL2 (phosducin like 2)
- PFN4 (profilin family member 4)
- PLN (phospholamban)
- PTPRN (protein tyrosine phosphatase receptor type N)
- RAB38 (RAB38, member RAS oncogene family)
- RFX2 (regulatory factor X2)
- SLC35D3 (solute carrier family 35 member D3)
- SLC9A8 (solute carrier family 9 member A8)
- SNX19 (sorting nexin 19)
- SOX30 (SRY-box transcription factor 30)
- SPACA1 (sperm acrosome associated 1)
- SPINK2 (serine peptidase inhibitor Kazal type 2)
- SPPL2C (signal peptide peptidase like 2C)
- SRGN (serglycin)
- TMPRSS12 (transmembrane serine protease 12)
- UNC13D (unc-13 homolog D)
- VPS13B (vacuolar protein sorting 13 homolog B)
- VPS33B (VPS33B late endosome and lysosome associated)
- ZPBP (zona pellucida binding protein)
- ZPBP2 (zona pellucida binding protein 2)

Identifier: GO:0033363
Synonyms: secretory granule organisation
Parent terms: is a vesicle organization; part of endomembrane system organization
Child terms with annotated genes: acrosome assembly (29); mast cell secretory granule organization (2); T cell secretory granule organization (1); platelet dense granule organization (27); secretory granule maturation (4); platelet alpha granule organization (1)
